Organism: Homo sapiens
Source: Harmonizome dataset DISEASES Text-mining Gene-Disease Association Evidence Scores
Set type: disease
Association: gene-disease associations from automated text-mining of biomedical literature
Measurement: association by text-mining

Genes (9):
- DCLRE1C (DNA cross-link repair 1C)
- SEPTIN4 (septin 4)
- PRKDC (protein kinase, DNA-activated, catalytic subunit)
- RAG1 (recombination activating 1)
- LIG4 (DNA ligase 4)
- EFNA5 (ephrin A5)
- IL2RA (interleukin 2 receptor subunit alpha)
- FOXP3 (forkhead box P3)
- PI3 (peptidase inhibitor 3)

Set: artemis deficiency
A severe combined immunodeficiency that is caused when the DCLREI1, DNA cross-link repair 1C gene contains mutations resulting in the inability to repair DNA. (Human Disease Ontology, DOID_0060006)
